GO term: ribonucleoprotein complex binding
Species: Mus musculus
Database: Gene Ontology annotations
Description: Binding to a complex of RNA and protein.
Identifier: GO:0043021
Synonyms: protein-RNA complex binding; ribonucleoprotein binding; RNP binding
Parent terms: is a protein-containing complex binding
Child terms with annotated genes: signal recognition particle binding (6); snoRNP binding (3); ribosome binding (128); snRNP binding (14); RISC complex binding (5); preribosome binding (8)
Aspect: molecular function
Evidence codes: IBA biological aspect of ancestor; IDA direct assay; IEA electronic annotation; ISA sequence alignment; ISO sequence orthology; ISS sequence or structural similarity

Genes annotated directly (19):
- Secisbp2 (SECIS binding protein 2): enables, IDA PMID:22992746; IBA
- Uhmk1 (U2AF homology motif (UHM) kinase 1): enables, IDA PMID:19015237; IBA
- Prpf31 (pre-mRNA processing factor 31): enables, IEA; ISO PMID:11867543
- Ybx3 (Y box protein 3): enables, IDA PMID:10772793
- Eefsec (eukaryotic elongation factor, selenocysteine-tRNA-specific): enables, IDA PMID:22992746
- Lonrf2 (LON peptidase N-terminal domain and ring finger 2): enables, IDA PMID:37474791; ISA PMID:37474791
- Bop1 (block of proliferation 1): enables, IDA PMID:10891491; IEA
- Cbx5 (chromobox 5): enables, ISS; IEA; ISO
- Ezh2 (enhancer of zeste 2 polycomb repressive complex 2 subunit): enables, IDA PMID:21172659
- Rnf135 (ring finger protein 135): enables, ISS; IBA; ISO
- Rnasel (ribonuclease L (2', 5'-oligoisoadenylate synthetase-dependent)): enables, IDA (has input Ddit3) PMID:22441668
- Secisbp2l (SECIS binding protein 2-like): enables, IBA
- Rplp1 (ribosomal protein lateral stalk subunit P1): enables, IBA; ISO
- Ddx5 (DEAD box helicase 5): enables, ISS; ISO
- Ybx2 (Y box protein 2): enables, IDA PMID:17035640
- Pqbp1 (polyglutamine binding protein 1): enables, ISO (has input UniProtKB:O75533); IBA; IEA
- Mdm2 (MDM2 proto-oncogene): enables, ISS; IEA; ISO
- Fxr1 (FMR1 autosomal homolog 1): enables, IDA PMID:11178106
- Rplp1rt (ribosomal protein lateral stalk subunit P1, retrotransposed): enables, IBA

Genes annotated directly: enables, ISO; IEA (4):
Csnk2a1, Hnrnpu, Ppp1ca, Top2b

Genes annotated directly: enables, ISO (16):
Apobec1 Ckap5 Csnk2b Eif4a3 Eif4a3l1 Eif4a3l2 Gemin4 Hnrnpc Hnrnpk Pitx2 Ppih Prmt5 Rpl35 Rpl35a Rplp2 Srp54a

Genes annotated directly: enables, IEA; ISO (8):
Ifih1, Smg6, Timm50, Prpf6, Prmt7, Cd2bp2, Phf6, Itch

Genes annotated directly: enables, IEA (4):
Pes1, Tifab, Wdr12, Zfp593

Further genes annotated to more specific terms (159):
Pttg1, C1qbp, Shfl, Sec61g, Tmco1, Ang5, Pelo, Sbds, Impact, Snrpn, Cpeb4, Eif1, Ang4, Nvl, Rbm39, Eif2a, Ythdf3, Rbfa, Eef2, Gemin5, Xpo5, Fmr1, Dap, Ang6, Uchl1,
Dnajc2, Ang, Slfn1, Pim1, Afg2b, Dhx29, Abcf1, Serbp1, Sec61a2, Naa10, Snrpg, Mtif2, Snrpd3, Pym1, Eif1a, Eri1, Ighmbp2, Rack1, Ythdf1, Cpsf6, Nemf, Slfn4, Ola1, Hspa5, Naa16,
Taco1, Tmem147, Tma16, Mrrf, Mtg2, Sec61a1, Snrpb2, Usp16, Snrpa, Letm2, Abce1, G3bp1, Stau2, Eif6, Gtpbp6, Rpsa, Derl2, Mtif3, Letmd1, Ago2, Spcs1, Snd1, Denr, Letm1, Eif5a,
Eral1, Sec61b, Csde1, Mrm2, Ptcd3, Snrnp70, Snrpb, Afg2a, Ccdc47, Eif5a2, Slfn2, Srp68, Ifrd2, Srpra, Malsu1, Map3k20, Cinp, Mtrfr, Mtres1, Slfn14, Oxa1l, Ltn1, Npm1, Nme1, Srp72,
Cpeb3, Mpv17l2, Nmd3, Nomo1, Uqcc5, Cpeb1, Cpeb2, Srp19, Eif1b, Eif3c, Ndufab1, Eif2s1, Strap, Tmem223, Ang3, Snrpc, Gtpbp4, Efl1, Smim26, Mcts1, Mtor, Habp4, Unk, Snrpd1, Naa15,
Eif3k, Rictor, Snrpd2, Mterf4, Mettl17, Ddx3x, Dhx33, Zfp574, Ncln, Derl3, Prmt1, Gtpbp10, Larp1, Rpn2, Bag6, Rbm3, Snrpe, Nolc1, Zfp622, Gm55359, Dnajc1, Dapl1, Rps21, Ang2, Ung,
Slfn3, Dhx9, Nsun4, Guf1, Derl1, Ttc5, Zfp598, Nopchap1, Zc3h12a
